Organism: Homo sapiens
Source: ChEA3 tissue library, other lower GI
Content: genes co-expressed with the factor in samples of this tissue

Co-expressed genes (300):
OR7D2, MTFMT, TERF2, DDX50P1, OR10H1, RP11-648O15.1, MGC2752, SLAMF6, BNIP3P28, ZNF766, VASH2, RPL36AP53, CFAP97D1, ZNF506, EBPL, RP11-72I18.1, LACRT, ZNF283, CTD-2571E19.3, RPL7P61, CMB9-22P13.1, WDR31, CH17-39B16.5, C17orf75, PRXL2C,
AC110926.4, ORC6, CREG2, VSNL1, RP11-216M21.8, SUMO2P20, GOSR1, ZNF556, RP11-124D2.7, RCN1P1, CD200, OR7E62P, PPFIA1, DDX46, RPL31P2, CNBD2, TRIM16L, TTLL7, TMEM213, OSTCP6, ECD, CTD-2535L24.2, YIPF4, RP11-1223D19.1, ZC3H12D,
RP11-322E11.1, C15orf40, CRX, ANP32BP3, METTL2B, PEX26, USP4, SLC35E3, CABP4, TBX6, VENTXP4, DYNC1I2, NMNAT1, TMEM114, RP4-701O16.5, PIF1, MPHOSPH8, UPF2, ELOCP33, RND1, FBXW10, AL354828.1, UNC93B3, AP006285.1, AP006285.2,
FEM1A, SGO2, ZNF383, KCNK6, PNPLA1, RPP14, ATG10, AC073065.3, SNX29P2, TMEM266, ANXA2P3, ZNF793, RP5-966M1.4, AC069542.1, DHFR2, ZBTB8A, DOCK8-AS1, RILPL1, POLN, CYP51A1P3, SH2D3A, AC004019.10, ZKSCAN3, CA5A, FUT1,
ABCA13, RIMKLA, CERS5, SNX22, CDK11A, TRIM72, RPS6P20, AP4S1, CCDC27, ZBTB8B, RPL21P122, MGAT4C, C3orf62, RASGRP3, RP11-229P13.2, SYAP1, NSRP1, MCF2L2, CEP104, YTHDC1, CTB-167G5.6, CGAS, ZNF567, CA14, RSPH3,
CACNA1A, NDUFAF4P1, METAP2, ANKRD11, ERICH1, TSLIG3C, RP11-566K19.12, SOX4, ZNF774, FBXL20, PNPT1, NHLH2, DFFA, ZNF791, POLR1G, PIDD1, DNAJC7, DNAL1, GGT3P, BNIPL, FTLP6, ACBD7, RP5-1000K24.2, LRRFIP1P1, RP11-570L14.1,
ZRSR2, GNPTG, RP11-346I3.2, HSPA4L, SCAND2P, MRNIP, WDR12, ZBTB25, ANKRD30B, TEX13C, AC111200.2, RNPC3, ANKRD55, AC019109.1, ZNF652P1, TRIM73, PSTK, ZNF8, MANSC1, FAM221A, EIF5B, DAND5, LRRD1, AHI1, TRAPPC2,
IL12RB1, CWF19L2, IWS1, MPLKIP, GEMIN6, ZNF688, AC025335.1, MYT1L, WHAMM, UQCRHL, SEC62, P2RX5-TAX1BP3, MITD1, C5AR2, ZNF382, SREK1IP1, SFI1, NKAP, OTOG, ZNF554, CHST12, NETO2, TMEM192, ACKR1, MPV17L,
LTBR, RASEF, ZNF70, DDX27, LARP1B, GMEB1, PHACTR4, RPL23AP21, NPIPB3, GDPGP1, C2CD3, ARMC10, CNR2, ASB18, MRI1, GIPR, ELAVL1, RBM22P2, FUT2BP, YPEL1, ZNF101, ZDHHC24, TSPAN10, GATD1, TTPAL,
IRX3, RPL17P22, ETF1P2, NUPR1, POLR3K, PLAAT3, CICP27, AP003068.18, CWC25, OPA3, FAM227A, DUSP28, BRD3, ELMOD1, CHMP4BP1, SLC36A2, RP11-468E2.2, KDSR, KCNJ14, GRK4, KCNJ15, LRCH3, POLR3GP1, MMACHC, TRMT10B,
PFDN1, NUBPL, SPATA21, CFDP1, TUBGCP2, TBC1D3I, ZC3H13, SEH1L, GARRE1, RP11-307A17.2, SEMA4F, RIPPLY3, RP11-468E2.4, SPRYD4, TSPAN15, UBXN2A, TMEM210, RPL7L1P9, EXPH5, SLC35E1, CATSPERG, LETM1, NMT2, CTRC, RP5-1187M17.10,
KB-1562D12.3, MEMO1, PKD2L2, POLR1C, HINFP, ZNF26, TCF23, DISP2, SAG, DDX51, CTD-2262B20.1, DHODH, RSRC2, METTL21A, NRDE2, SAMD11P1, ICOSLG, PDE12, LRTOMT, C6orf163, IHO1, ZACN, ETFBKMT, FAM131A, RNF170

Transcription factor: ZNF157 (zinc finger protein 157)
